Organism: Candida albicans SC5314
Source: Gene Ontology annotations
Aspect: molecular function
Evidence codes: IBA biological aspect of ancestor; IEA electronic annotation

Genes annotated directly (1):
- CAALFM_C401760WA (peptide alpha-N-acetyltransferase): enables, IEA

Genes annotated directly: enables, IBA (6):
- CTA2 (Cta2p)
- CTA24 (Cta24p)
- GLE1 (nucleoporin)
- SYG1 (Syg1p)
- TLO1 (Tlo1p)
- TLO9 (Tlo9p)

GO term: inositol hexakisphosphate binding
Binding to inositol hexakisphosphate.
Identifier: GO:0000822
Synonyms: InsP6 binding; IP6 binding
Parent terms: is a anion binding; is a alcohol binding
